Proteins Involved in Age-Related Macular Degeneration
Homo sapiens, Enrichr library Elsevier Pathway Collection

Set type: genes taking part in a curated pathway
Resource: http://www.transgene.ru/disease-pathways/

Genes (148):
ABCA4, ABCG2, ADORA2A, ADORA2B, AGER, ANG, ANGPT1, AOC3, APOB, APOE, APP, ARMS2, BEST1, BMP4, C3, C5, C5AR1, CAPN5, CASP1, CAT, CCL11, CCL2, CCR2, CCR3, CD200,
CD36, CD55, CD59, CFB, CFD, CFH, CFHR1, CFHR3, CFI, CHI3L1, CNR1, CNTF, COL10A1, COL18A1, COL1A2, CRP, CRYAA, CRYAB, CST3, CTSD, CTSS, CX3CR1, CXCL10, CXCL12, CXCL8,
CXCR4, CYP27A1, DICER1, EDN1, EFEMP1, ELN, ENG, EPHX1, ERCC6, F3, FABP5, FAS, FASLG, FBLN5, FGF5, FLT1, FLT4, FLVCR1, GSTM1, GSTP1, HAMP, HLA-B, HLA-C, HLA-DRB1, HMCN1,
HMGCR, HMOX1, HMOX2, HP, HSPA1A, HSPB1, HSPD1, HTRA1, ICOS, IFNA2, IGF1, IGF1R, IL10, IL17A, IL18, IL1B, IL1RN, IL22, IL33, IL6, IL6R, ITGAM, KDR, LOXL1, MAPK1,
MAPK3, MAPK8, MIR106A, MIR223, MIR33A, MMP1, MMP2, MMP9, MRPL10, MUTYH, NGF, NLRP3, NOS1, NOS3, NRP1, OGG1, OLR1, P2RX4, P2RX7, PGF, PLA2G6, PLEKHA1, PRPH2, RAP1A, RPE65,
RS1, SELE, SELL, SELP, SEMA3F, SERPINF1, SERPING1, SIRT1, SOD1, SPP1, SRSF1, TF, TFR2, TGFB1, TIMP3, TLR2, TLR3, TLR4, TNF, TP53, VDAC1, VEGFA, WFS1
